Organism: Mus musculus
Source: Enrichr library JASPAR PWM Mouse 2025
Set type: genes with a predicted binding motif of a transcription factor near the promoter
Resource: https://jaspar.elixir.no/

Genes (867):
Aadac, Aadacl4, Aars2, Abcb5, Abcb7, Abhd4, Acadl, Acbd5, Acbd7, Ace2, Acmsd, Acot1, ACSM2B, Actbl2, Adam20, Adck1, Adcyap1, Add3, Adh7, Agap2, Agtpbp1, Agtr1a, Agxt2, Akr1b10, Akr1e1,
Alas2, Aldh3a1, Aldh9a1, Alkal1, Alyref, Amelx, Amtn, Angptl3, Ankrd22, Ankrd37, Ankrd40, Anxa10, Anxa3, Ap4s1, Ap5m1, Apobec2, Appl1, Arap2, Arhgap36, Arhgef33, Arl13b, Armc3, Armcx1, Armcx4, Arpc1b,
Arrdc3, Art4, Asb4, Ascl4, Atp11b, Atp5f1b, Atp6ap2, Atp6v0d2, Atp6v1h, Aven, B3gnt5, Barhl1, Bcl11b, Bcl2l15, Bclaf3, Bpifa1, Bpifb6, Bpifc, Brs3, BTN3A1, C1ql2, C1qtnf7, C1rl, Cabs1, Cabyr,
Cacna1d, Cadm1, Calm1, Capn12, Capza1, Casp1, Catspere1, Ccdc141, Ccdc148, Ccdc172, Ccdc178, Ccdc201, Cckar, CCL21, CCL23, Ccnb3, Ccr2, Ccr3, Ccr5, Cd200r1, Cd300lf, Cdc25a, Cdc5l, Cdh10, Cdh19,
Cdkal1, Cenpw, Cerkl, Ces1g, CES2, Cfap210, Chchd4, Chd4, Chd9, Chga, Chia1, Chrna5, Chrna6, Cimap3, CLCA4, Clcn7, CLDN34, Clec12a, Clec2d, CLEC4C, Clint1, Clk4, Clps, Clptm1, Clrn2,
Cmc4, Cmklr2, Cnga1, Cnpy4, Cnrip1, Cog7, Col11a2, Copa, Copb1, Cops3, Cox10, Cox16, Cox17, Cracd, Crisp3, Crispld1, Cs, Csf3r, Csmd3, Csn1s1, Csta1, Ctla4, Cubn, Cul2, Cul5,
Cwc22, Cwc25, Cwf19l2, Cylc1, Cyld, CYP2A7, CYP3A5, Daam1, Dcakd, Dcn, Dctn3, Ddx18, Defa6, DEFB105B, DEFB110, DEFB113, DEFB116, Defb36, DEFB4B, Dhrs7c, Dhx32, Dipk1c, Dlgap1, Dmtf1, Dnah5,
DNAH7, Dppa3, Dpy30, Drd3, Drgx, Dsg1a, Dthd1, Dync1i2, Ear3, Efcab10, Efcab5, Eif1ax, Eif4e, Emc2, Eml6, Enpp3, Entpd4, Epc1, Epgn, Epha3, Ephx4, Erh, Evx1, Eya1, F13b,
Fabp2, Fabp9, FAM9B, Fblim1, Fbxo46, Fbxw20, Fcer2a, Fcgrt, Fezf2, Fgfr1, Fhit, Filip1, Firrm, Flrt2, Fmo4, Foxd1, Fpr2, Frmpd4, Fsd2, Fshb, Fstl5, Fzd2, G2e3, Gabrr3, Gal3st3,
Gapdh, Gbp2, Gfap, Gfra3, Gfral, Gja1, Gja5, Gltpd2, Cycs, Gm14569, Gmnc, Gmpr2, Gnas, Gne, GNG5B, Gosr1, Gp2, Gpr22, Gpr75, GPR75-ASB3, Gpx1, Gramd1c, Gramd2b, Grem2, Grid2,
Gstm1, GTF2H2C, Gtpbp1, Gxylt1, Gzmb, H2al3, H2bc13, H2bc4, H2BW1, H3Y2, H4C15, Hao1, Havcr1, Havcr2, Hc, Hcfc1r1, Hcfc2, Hdgfl2, Herc6, Hif1an, Hikeshi, Hipk4, Hnrnpc, Hnrnpl, Hoxa4,
Hoxb8, Hoxc6, Hrk, Hsbp1l1, Hsd3b1, Hspa9, Htr2a, Ibsp, Id2, Idi1, Idi2, Ifit3, Ifna7, Ift38, Il18rap, Il21, Il36rn, Immp2l, Ing1, Inhca, Intu, Iqcb1, Irak1bp1, Irgm1, ISOC2,
Itm2c, Jagn1, Jpt2, Kat2b, Kcnh8, Kcnj13, KIAA1614, Kifc3, Klhl7, Klhl8, Klrb1, Klrc1, Kmt5c, Krt20, Krt222, Krt28, Krt40, KRTAP10-11, KRTAP13-2, KRTAP13-3, Krtap15-1, Krtap3-3, KRTAP4-12, KRTAP4-3, KRTAP4-5,
Ktn1, L3mbtl4, Lancl2, Larp7, Lbx1, Lce1m, Ldlr, Leng8, Lgals12, LILRB5, Lipm, Lipt2, Lnx1, LOC107987479, LOC112694756, Lpar4, Lpar6, Lpin2, Lrguk, Lrrc10, Lrrc18, Lrriq1, Lsm14a, LY6S, Ly96,
Lyg1, M1ap, M6pr, Mab21l1, Macc1, Mad1l1, Mad2l1, Magea10, Maip1, Mamld1, Manbal, Map2k7, Map3k14, Mapre2, MBD3L5, Mbnl1, Mc2r, Mdn1, Med27, Med30, Mettl18, METTL2B, Mettl9, Mfsd12, Mindy4b-ps,
Miox, Mknk2, Mkrn2os, Mlh3, Mmp12, Mmp27, Mogat1, Mpg, Mplkip, Mprip, Mre11a, Mrgprx1, Mrpl35, Mrpl9, Ms4a3, MS4A6A, Ms4a7, Msantd5, Msrb2, Mss51, Mtdh, Mterf2, Mtfr2, Mtmr2, Mtpap,
Mycbp, Mypn, Myrfl, Naa25, Nav2, Ndfip2, Ndufaf1, Ndufb11, Neu3, Neurod1, Nfib, Nfu1, Nhlh2, Nlrp4e, Nlrp9b, Nms, Nmt1, Nox4, Npvf, Nr2c2ap, Nr4a2, Nras, Ntn1, Nudt1, Nup160,
Nxf1, Nxpe2, Odad2, Ogfrl1, Ogn, Olr1, Or10a2, Or10a3, OR10AG1, Or10c1, Or10d3, OR10G2, Or10g3, Or10g6, Or10g9, OR10H3, OR10K1, Or10q1, Or10w1, Or10x1, Or10z1, Or11g2, Or11h4, Or11h7, OR12D3,
Or13a1, Or13c3, OR13C8, Or13g1, Or13j1, OR14A2, OR14C36, OR1A2, Or1b1, Or1d2, Or1j1, OR2A1, Or2a12, Or2a14, OR2A2, Or2a25, Or2ag2, OR2AJ1, OR2AK2, OR2AP1, Or2d2, Or2d3, Or2f2, Or2h1, Or2k2,
Or2l13, OR2T5, OR2T7, OR2T8, Or2v2, Or3a1, OR4A16, Or4a47, Or4b1, Or4c11, Or4c15, OR4C16, OR4C45, OR4C46, OR4C6, Or4d10, Or4f15, Or4f17, Or4f6, Or4k1, Or4k15, Or4l1, Or4s2, OR4X2, Or51a7,
Or51f1, Or51f2, Or51g1, Or51q1, Or51s1, Or52e4, Or52e5, Or52n2, Or52n4, Or52n5, Or52r1, Or52w1, Or56a3, Or56a4, Or56b2, OR5AC2, Or5al1, Or5an1, Or5ap2, Or5as1, OR5B2, Or5b3, Or5d14, Or5d18, Or5d3,
OR5F1, OR5H15, Or5i1, OR5J2, OR5K2, Or5k3, OR5K4, OR5L1, OR5M1, Or5m11, Or5m9, OR5P2, OR5P3, OR5T2, OR5T3, OR5W2, Or6b3, Or6c1, Or6c3, Or6c70, Or6c76, Or6f1, Or6k2, Or6x1, OR7D4,
OR7E24, OR7G1, OR7G2, Or8a1, Or8b12, Or8b3, Or8d1, Or8d2, OR8G3, OR8G5, OR8H3, Or8i2, Or8j3, Or8k3, OR8K5, OR8U1, Or8u3, Or9a2, Or9g4, OR9G9, Or9k2, Orm2, Osgepl1, Otub2, Otud6b,
Oxa1l, Oxnad1, P2ry12, Pacsin3, Pank4, Parp16, Pbdc1, Pcdh18, Pcdha4, Pcdha5, Pcdha9, Pcdhb3, Pcdhb4, Pcdhb5, Pcdhb7, Pcdhga11, Pcdhga4, Pcdhga5, Pcdhga7, Pcdhgb5, Pck1, Pdlim3, Pgap1, Phf11, Phospho2,
Phyhipl, Pigk, Pigv, Pik3c2g, Pik3c3, Pkd2l2, Pkhd1l1, Pla2g4c, Plaat3, Plpp3, Plppr2, Pmel, Polr3b, Pop5, Potefam1, Ppm1a, Ppm1k, Ppp1r1c, PPP1R2B, Ppp2r1a, Ppt1, PRAMEF7, Prdx5, Prkab1, Prl,
Prmt2, PRR23B, Prr27, Prss2, Prtg, Pskh1, Psmc1, Psme1, Pstpip2, Pth2r, Ptprb, Ptprq, Pxt1, Pzp2, Qpct, Qrfpr, Rabepk, Rad21l, Rad51b, Rasl11a, Rbbp5, Rbm4, Rbmx, Rbmxl1, RBMY1D,
Rcbtb2, Rcor1, Rdh16, REG1B, Retnlb, Rfpl4b, Rftn2, Rgs18, Rhog, Rlig1, Rmdn2, Rmp64, Rnaseh1, Rnaseh2b, Rnf121, Rnf6, Rngtt, Rnls, Rpap2, Rpl36, Rpl36al, Rplp1, Rpusd2, S100a9, S100z,
Sass6, Scn2a, Scpppq1, Sdf2, Selenot, Sell, Sema3a, Senp2, Septin11, Serinc3, Serpina1f, SERPINA3, Serpinb12, Serpinb2, SERPINB3, Serpinb6a, Serpinb9, Serpinc1, Sft2d1, Sgcg, Sgms2, Sgpp2, Sh2d1b1, Sh3d19, Siah3,
Siglecl1, Sirpb1a, Ska1, Slc10a2, Slc14a2, Slc16a4, Slc17a6, Dda1, SLC22A9, Slc24a4, Slc26a3, Slc28a1, Slc35f6, Slc38a5, Slc38a9, Slc4a10, SLC60A2, Slc6a2, Slc7a13, Slc8b1, Slc9a4, SLC9C2, SLCO1A2, Slitrk1, Slpi,
Smim40, Smpx, Sncg, Snx6, Spata13, SPATA31F1, Spata4, Spata46, Spata7, Spata9, Spcs3, Spesp1, SPIN2B, Spink13, Spink14, Spink5, Spink6, Spink7, Spop, SSX4B, ST20-MTHFS, Stap1, Stk35, Stk4, Strc,
Stx19, Styx, Suclg1, Sult1e1, Sult2a1, Sult6b1, Sycp3, Syngr1, Syngr2, Synpo2, Syt16, Syt4, Sytl5, TAAR8, Taf1b, Taf6, Taf7, Tal2, Tamm41, TAS2R10, TAS2R13, TAS2R14, Tas2r146-ps1, TAS2R4, Tbc1d1,
Tbpl2, Tceal6, Tcf7l2, Tchhl1, TCL1B, TCP10L, Tdg, Tecta, Tent4b, Tent5d, Tet3, Tex13d, Tex47, Tfeb, Tfec, Tgfbrap1, Thoc1, Thoc2, Timm17a, Tinagl1, Tm9sf4, Tmcc3, Tmeff2, Tmem167, Tmem213,
Tmem217, Tmem225, Tmem232, Tmem260, Tmem62, Tmem72, Tmem74, Tmem94, Tmigd1, Tmprss11d, Tmprss11f, Tmt1a, Tmx3, Tnik, Tnmd, Top3b, Tpp2, Trappc3l, Trat1, Trdn, Trim21, TRIM22, Trim31, Trim5, Trp53rkb,
Tshb, Ttc23, Ttc32, Ttll1, Tufm, Tut4, Uchl3, Ucn3, Ugt1a7c, Ugt2a2, Upk1b, Vangl2, Vcan, Vldlr, VN1R4, VN1R5, Vpreb1a, Vps37c, Vwa8, Vxn, Wdr36, Wt1, XNDC1N, Xrra1, Yars2,
Zc3h12b, Zfhx4, Zfp207, Zfp212, Zfp652, Zfp74, Zfp775, Zkscan1, Zkscan4, ZNF233, ZNF25, ZNF317, ZNF34, ZNF429, ZNF724, ZNF780A, Zranb1

Gene set: LHX4
